protein-glutamate O-methyltransferase activity
Pseudomonas aeruginosa PAO1, Gene Ontology annotations

Catalysis of the reaction: S-adenosyl-L-methionine + protein L-glutamate = S-adenosyl-L-homocysteine + protein L-glutamate 5-methyl ester; this reaction is the methylation of peptidyl-L-glutamate to form peptidyl-L-glutamate 5-methyl ester.

Identifier: GO:0008983
Synonyms: protein glutamate O-methylase activity; protein glutamate O-methyltransferase activity
Parent terms: is a S-adenosylmethionine-dependent methyltransferase activity; is a protein carboxyl O-methyltransferase activity
Aspect: molecular function
Evidence codes: EXP inferred from experiment; IEA electronic annotation

Genes annotated directly (3):
- PA0175 (chemotaxis protein methyltransferase): enables, EXP PMID:24714571; IEA
- PA3348 (chemotaxis protein methyltransferase): enables, IEA
- pilK (methyltransferase PilK): enables, IEA
